transcription coactivator activity
Dictyostelium discoideum, Gene Ontology annotations

A transcription coregulator activity that activates or increases the transcription of specific gene sets via binding to a DNA-binding transcription factor at a specific genomic locus, either on its own or as part of a complex. Coactivators often act by altering chromatin structure and modifications. For example, one class of transcription coactivators modifies chromatin structure through covalent modification of histones. A second class remodels the conformation of chromatin in an ATP-dependent fashion. A third class modulates interactions of DNA-bound DNA-binding transcription factors with other transcription coregulators. A fourth class of coactivator activity is the bridging of a DNA-binding transcription factor to the general (basal) transcription machinery. The Mediator complex, which bridges sequence-specific DNA binding transcription factors and RNA polymerase, is also a transcription coactivator.

Identifier: GO:0003713
Synonyms: transcription co-activator activity
Parent terms: is a transcription coregulator activity
Aspect: molecular function
Evidence codes: IBA biological aspect of ancestor; IEA electronic annotation; ISS sequence or structural similarity

Genes annotated directly (8):
- cinD-2 (hypothetical protein): enables, ISS
- DDB_G0288991 (hypothetical protein): enables, IEA; IBA
- DDB_G0275335 (ssDNA-binding transcriptional regulator): enables, IEA; ISS; IBA
- DDB_G0289573 (hypothetical protein): enables, IEA; IBA
- med31 (hypothetical protein): enables, ISS PMID:18515835
- DDB_G0270054 (ssDNA-binding transcriptional regulator): enables, IEA; ISS; IBA
- cinD-1 (hypothetical protein): enables, ISS
- gtf2b (transcription initiation factor IIB): enables, ISS

Genes annotated directly: enables, IBA (33):
- DDB_G0268102 (hypothetical protein)
- DDB_G0268502 (hypothetical protein)
- DDB_G0269810 (hypothetical protein)
- DDB_G0272534 (hypothetical protein)
- DDB_G0276125 (hypothetical protein)
- DDB_G0276677 (hypothetical protein)
- DDB_G0277687 (hypothetical protein)
- DDB_G0278209 (hypothetical protein)
- DDB_G0279321 (hypothetical protein)
- DDB_G0279979 (hypothetical protein)
- DDB_G0280079 (SWIRM domain-containing protein)
- DDB_G0281251 (hypothetical protein)
- DDB_G0282187 (hypothetical protein)
- DDB_G0282425 (hypothetical protein)
- DDB_G0283357 (hypothetical protein)
- DDB_G0283797 (hypothetical protein)
- DDB_G0285031 (hypothetical protein)
- DDB_G0287951 (hypothetical protein)
- DDB_G0289861 (hypothetical protein)
- DDB_G0289893 (hypothetical protein)
- DDB_G0290989 (hypothetical protein)
- DDB_G0291432 (hypothetical protein)
- DDB_G0292000 (hypothetical protein)
- DDB_G0293544 (centrosomal protein 248 kDa)
- dyrk1 (DYRK family protein kinase)
- med16 (hypothetical protein)
- med20 (hypothetical protein)
- med27 (hypothetical protein)
- med6 (hypothetical protein)
- med7 (hypothetical protein)
- mybF (myb domain-containing protein)
- taf6 (TATA-binding protein-associated-factor)
- taf9 (TFIID subunit)
